Gene list: 17483311-SuppTable1
Species: Homo sapiens
Database: Harmonizome dataset GeneSigDB Published Gene Signatures
Study: PMID:17483311
Link: http://genesigdb.org/genesigdb/signaturedetail.jsp?signatureId=17483311-SuppTable1
Set type: PubMedID
Association: gene-PubMedID associations by PubMedID of publication reporting gene signature
Measurement: association by data aggregation

Genes (285):
ABCA1, ABCC9, ADAMDEC1, AHR, AKAP7, ALDH3A2, ALKAL2, ALOX5AP, AMDHD1, AMIGO1, ANGPTL1, ANKRD17, ANKRD20A3P, APH1B, ARHGAP24, ARHGEF7, ARL3, ASB1, ATF5, ATOH8, AZIN2, BASP1, BCL2L2, BLOC1S2, BMP2,
BORCS7, BTN2A1, BTN2A2, C18orf54, C1orf216, C9orf43, C9orf85, CACNA1A, CAMK2G, CBL, CCDC171, CCDC50, CCND1, CCNO, CD59, CD74, CD84, CDH24, CDKL1, CFLAR, CHRNA1, CLEC3B, CLN8, CMTR1, CNNM1,
COL9A3, COMMD1, CPXM1, CRYGS, CSNK1G1, CTBP1, CUEDC1, CYBRD1, CYP2E1, DDAH2, DGKE, DHRS7, DLG5, DNAJC5, DRAP1, DUSP3, EBP, ECD, EIF4E3, EIF5AL1, EMC7, EPHA4, EXOC3, EXOC6B, FAM107A,
FAM13A, FAM167A, FBXO6, FBXW4, FGFR3, FHDC1, FHOD3, FMOD, FNBP1, FTCD, FTH1, FUCA1, FZD6, GANC, GATM, GGT7, GIMAP1, GINS2, GLMP, GLTP, GNA13, GPN2, GPNMB, GPR27, GPR88,
GSTM1, H19, HBEGF, HDAC8, HGF, HGS, HIF1AN, HLA-DMA, HLA-DMB, HLA-DOA, HLA-DPA1, HLA-DPB1, HLA-DQA1, HLA-DQA2, HLA-DQB1, HLA-DRA, HLA-DRB1, HLA-DRB5, HLA-DRB6, HNMT, HOXB6, HS3ST3B1, HSD17B14, IFIT5, IGFBP3,
IL33, INPP1, IRF2BP2, ITPR2, KIAA0930, KIF13A, KLF7, LAMP5, LAPTM5, LMCD1, LNX1, LPIN1, LRCH2, LTB, LYSMD2, MACO1, MAD1L1, MAF, MAFF, MALT1, MAPK9, MAPRE3, MBP, MEIS3P2, MESP1,
MGLL, MIDEAS, MINDY3, MORN4, MPZL1, MRO, MRPL43, MT1P3, MTARC1, MTMR4, MYO5C, NDUFB8, NEDD4L, NELL2, NFIC, NFKBIZ, NME3, NOL4L, NOS1, NOX4, NRARP, NRIP3, NXPE3, OBSL1, OSBPL2,
OSTCP1, P2RY14, PACRG, PALS2, PARG, PAX8, PCTP, PEX13, PHOSPHO2, PID1, PIRT, PNPLA3, PPARA, PPP1R17, PPP1R3F, PPP2R2D, PROM1, PRPF6, PSME2, PTCH1, RAB30, RABGAP1L, RALGAPA2, RAPGEF1, RDH10,
RDH13, RERE, RGS9, RIOX1, RIOX2, RLBP1, RNASE4, RNF112, RNF19A, RNF7, ROBO3, RPP30, RTTN, RUSC1, S100A8, SALL3, SAV1, SCAF4, SCLT1, SCLY, SELPLG, SEMA4F, SERPING1, SERTAD4, SFT2D1,
SFXN3, SIX1, SLC11A2, SLCO4A1, SLITRK1, SLX9, SNRK, SNX21, SOCS6, SOS2, SPON2, SPTBN2, SRF, SSBP2, SSH1, ST18, ST6GALNAC4, STOML1, STS, SUGT1, SUPT3H, SV2C, SYNE3, SYNJ2, SYNPO2,
TAF8, TBC1D9B, TCEAL7, TENT5B, TFE3, TIMP2, TLE1, TLE3, TMED3, TMEM63A, TNNI3K, TRAK2, TRAPPC2L, TREX1, TSLIG2, TSPAN15, TSPAN17, TTC4, UBE2F, USP24, USP36, VAPA, VPS18, WDR45, YIPF1,
YWHAB, ZIC1, ZNF224, ZNF233, ZNF516, ZNF547, ZNF638, ZNF717, ZNF718, ZNF83
